# phospholipid dephosphorylation (GO:0046839)

Organism: Danio rerio
Source: FishEnrichr library GO Biological Process 2018
Set type: genes annotated to a Gene Ontology biological process

Genes (30):
- ptenb (phosphatase and tensin homolog B)
- mtmr2 (myotubularin related protein 2)
- inpp5f (inositol polyphosphate-5-phosphatase F)
- plppr3a (phospholipid phosphatase related 3a)
- plpp2b (phospholipid phosphatase 2b)
- sacm1lb (SAC1 like phosphatidylinositide phosphatase b)
- ephx2 (epoxide hydrolase 2, cytoplasmic)
- plpp2a (phospholipid phosphatase 2a)
- ocrl (OCRL inositol polyphosphate-5-phosphatase)
- inpp5b (inositol polyphosphate-5-phosphatase B)
- inpp5ka (inositol polyphosphate-5-phosphatase Ka)
- plppr2a (phospholipid phosphatase related 2a)
- synj1 (synaptojanin 1)
- plpp5 (phospholipid phosphatase 5)
- plppr3b (phospholipid phosphatase related 3b)
- ppap2d (phosphatidic acid phosphatase type 2D)
- sacm1la (SAC1 like phosphatidylinositide phosphatase a)
- plpp3 (phospholipid phosphatase 3)
- ptena (phosphatase and tensin homolog A)
- plppr2b (phospholipid phosphatase related 2b)
- plppr1 (phospholipid phosphatase related 1)
- inpp5kb (inositol polyphosphate-5-phosphatase Kb)
- plppr4a (phospholipid phosphatase related 4a)
- plppr5b (phospholipid phosphatase related 5b)
- plpp1a (phospholipid phosphatase 1a)
- LOC794598
- plppr5a (phospholipid phosphatase related 5a)
- plpp4 (phospholipid phosphatase 4)
- inpp5jb (inositol polyphosphate-5-phosphatase Jb)
- tpte (transmembrane phosphatase with tensin homology)
